Organism: Rattus norvegicus
Source: Gene Ontology annotations
Aspect: molecular function
Evidence codes: IEA electronic annotation; ISO sequence orthology

Genes annotated directly (1):
- Gipr (gastric inhibitory polypeptide receptor): enables, IEA; ISO

GO term: glucagon family peptide binding
Binding to a member of the glucagon family peptide hormone (e.g. glucagon, glucagon-like peptides, oxyntomodulin, glicentin, ADCYAP1, GHRH, secretin, VIP, GIP).
Identifier: GO:0120022
Parent terms: is a peptide hormone binding
